Organism: Mus musculus
Source: miEAA, miRWalk GO mature

microRNAs (6):
mmu-miR-136-5p, mmu-miR-140-5p, mmu-miR-297a-5p, mmu-miR-340-5p, mmu-miR-425-5p, mmu-miR-7b-5p

microRNA set: GO0035774 positive regulation of insulin secretion involved in cellular response to glucose stimulus
